cyclosporin A binding
Mus musculus, Gene Ontology annotations

Binding to cyclosporin A, a cyclic undecapeptide that contains several N-methylated and unusual amino acids.

Identifier: GO:0016018
Parent terms: is a binding
Aspect: molecular function
Evidence codes: ISO sequence orthology

Genes annotated directly (3):
- Ppid (peptidylprolyl isomerase D (cyclophilin D)): enables, ISO
- Ppia (peptidylprolyl isomerase A): enables, ISO
- Ppif (peptidylprolyl isomerase F (cyclophilin F)): enables, ISO
